Organism: Homo sapiens
Source: miEAA, MNDR precursor

microRNAs (150):
hsa-let-7a-1, hsa-let-7a-2, hsa-let-7a-3, hsa-let-7b, hsa-let-7c, hsa-let-7e, hsa-let-7f-1, hsa-let-7f-2, hsa-mir-1-1, hsa-mir-1-2, hsa-mir-101-1, hsa-mir-101-2, hsa-mir-103a-1, hsa-mir-103a-2, hsa-mir-103b-1, hsa-mir-103b-2, hsa-mir-105-1, hsa-mir-105-2, hsa-mir-107, hsa-mir-1233-1, hsa-mir-1233-2, hsa-mir-124-1, hsa-mir-124-2, hsa-mir-124-3, hsa-mir-125b-1,
hsa-mir-125b-2, hsa-mir-126, hsa-mir-128-1, hsa-mir-128-2, hsa-mir-1285-1, hsa-mir-1285-2, hsa-mir-129-1, hsa-mir-129-2, hsa-mir-1302-1, hsa-mir-1302-2, hsa-mir-1302-3, hsa-mir-1302-4, hsa-mir-1302-5, hsa-mir-1302-6, hsa-mir-1302-7, hsa-mir-1302-8, hsa-mir-133a-1, hsa-mir-133a-2, hsa-mir-135a-1, hsa-mir-135a-2, hsa-mir-138-1, hsa-mir-138-2, hsa-mir-143, hsa-mir-144, hsa-mir-146a,
hsa-mir-153-1, hsa-mir-153-2, hsa-mir-15a, hsa-mir-16-1, hsa-mir-16-2, hsa-mir-181a-1, hsa-mir-181a-2, hsa-mir-181b-1, hsa-mir-181b-2, hsa-mir-191, hsa-mir-194-1, hsa-mir-194-2, hsa-mir-196a-1, hsa-mir-196a-2, hsa-mir-197, hsa-mir-199a-1, hsa-mir-199a-2, hsa-mir-19b-1, hsa-mir-19b-2, hsa-mir-20b, hsa-mir-21, hsa-mir-218-1, hsa-mir-218-2, hsa-mir-223, hsa-mir-24-1,
hsa-mir-24-2, hsa-mir-26a-1, hsa-mir-26a-2, hsa-mir-29b-1, hsa-mir-29b-2, hsa-mir-30c-1, hsa-mir-30c-2, hsa-mir-3130-1, hsa-mir-3130-2, hsa-mir-3179-1, hsa-mir-3179-2, hsa-mir-3179-3, hsa-mir-320a, hsa-mir-320b-1, hsa-mir-320b-2, hsa-mir-320c-1, hsa-mir-320c-2, hsa-mir-320d-1, hsa-mir-320d-2, hsa-mir-329-1, hsa-mir-329-2, hsa-mir-376a-1, hsa-mir-376a-2, hsa-mir-378d-1, hsa-mir-378d-2,
hsa-mir-450a-1, hsa-mir-450a-2, hsa-mir-483, hsa-mir-486-1, hsa-mir-509-1, hsa-mir-509-2, hsa-mir-509-3, hsa-mir-512-1, hsa-mir-512-2, hsa-mir-513a-1, hsa-mir-513a-2, hsa-mir-514a-1, hsa-mir-514a-2, hsa-mir-514a-3, hsa-mir-515-1, hsa-mir-515-2, hsa-mir-516a-1, hsa-mir-516a-2, hsa-mir-516b-1, hsa-mir-516b-2, hsa-mir-518a-1, hsa-mir-518a-2, hsa-mir-519a-1, hsa-mir-519a-2, hsa-mir-521-1,
hsa-mir-521-2, hsa-mir-526a-1, hsa-mir-526a-2, hsa-mir-548a-1, hsa-mir-548a-2, hsa-mir-548a-3, hsa-mir-548d-1, hsa-mir-548d-2, hsa-mir-550a-1, hsa-mir-550a-2, hsa-mir-550a-3, hsa-mir-550b-1, hsa-mir-550b-2, hsa-mir-7-1, hsa-mir-7-2, hsa-mir-7-3, hsa-mir-9-1, hsa-mir-9-2, hsa-mir-9-3, hsa-mir-92a-1, hsa-mir-92a-2, hsa-mir-941-1, hsa-mir-941-3, hsa-mir-941-4, hsa-mir-99a

microRNA set: Type 2 diabetes mellitus
